Organism: Rattus norvegicus
Source: Gene Ontology annotations
Aspect: biological process
Evidence codes: IEA electronic annotation; IMP mutant phenotype; ISO sequence orthology

Genes annotated directly (7):
- Ada (adenosine deaminase): involved in, IMP PMID:3876160; IEA
- Adrm1 (ADRM1 26S proteasome ubiquitin receptor): involved in, ISO
- Clptm1 (CLPTM1 regulator of GABA type A receptor forward trafficking): involved in, ISO
- Foxn1 (forkhead box N1): acts upstream of or within, ISO
- Sos1 (SOS Ras/Rac guanine nucleotide exchange factor 1): acts upstream of or within, ISO | involved in, IEA
- Sos2 (SOS Ras/Rho guanine nucleotide exchange factor 2): acts upstream of or within, ISO | involved in, IEA
- Zeb1 (zinc finger E-box binding homeobox 1): acts upstream of or within, ISO

Shown not to apply (2):
- Ankle1 (ankyrin repeat and LEM domain containing 1): involved in, ISO
- Lgals5 (galectin 5): involved in, ISO

Further genes annotated to more specific terms (18):
- Adam8 (ADAM metallopeptidase domain 8)
- Bmp4 (bone morphogenetic protein 4)
- Cdkn2a (cyclin-dependent kinase inhibitor 2A)
- Egr3 (early growth response 3)
- Erbb2 (erb-b2 receptor tyrosine kinase 2)
- Foxj1 (forkhead box J1)
- Ihh (Indian hedgehog signaling molecule)
- Il2rg (interleukin 2 receptor subunit gamma)
- Il7r (interleukin 7 receptor)
- Nfkbid (NFKB inhibitor delta)
- Ptpn2 (protein tyrosine phosphatase, non-receptor type 2)
- Rag2 (recombination activating 2)
- Rasgrp1 (RAS guanyl releasing protein 1)
- Shh (sonic hedgehog signaling molecule)
- Tmem131l (transmembrane 131 like)
- Tox (thymocyte selection-associated high mobility group box)
- Vnn1 (vanin 1)
- Zc3h8 (zinc finger CCCH type containing 8)

GO term: regulation of T cell differentiation in thymus
Any process that modulates the frequency, rate or extent of T cell differentiation in the thymus.
Identifier: GO:0033081
Synonyms: regulation of thymic T cell differentiation; regulation of thymocyte cell differentiation; regulation of thymocyte differentiation
Parent terms: is a regulation of T cell differentiation
Regulates: regulates T cell differentiation in thymus
Child terms with annotated genes: negative regulation of T cell differentiation in thymus (10); positive regulation of T cell differentiation in thymus (9); regulation of positive thymic T cell selection (3)
